CTDP1 (Homo sapiens): relations recorded in curated interaction databases

CTDP1 interacts with ABCB7 (IntAct/BioGRID) [PMID 31240132]; ABCC1 (IntAct/BioGRID) [PMID 31240132]; ACAD9 (IntAct/BioGRID) [PMID 31240132]; ACSL1 (IntAct/BioGRID) [PMID 31240132]; ADAMTS6 (BIND) [PMID 15893730]; AKAP12 (IntAct/BioGRID) [PMID 31240132]; AKAP13 (IntAct/BioGRID) [PMID 31240132]; AKT1 (BioGRID) [PMID 34941261]; ALDH1B1 (IntAct/BioGRID) [PMID 31240132]; AMBP (IntAct/BioGRID) [PMID 31240132]; AMOT (IntAct/BioGRID) [PMID 31240132]; AMOTL1 (IntAct/BioGRID) [PMID 31240132]; ANLN (BioGRID) [PMID 31586073]; APC (BIND) [PMID 15893730]; APEX1 (BioGRID) [PMID 28986522]; ARAF (IntAct/BioGRID) [PMID 31240132]; ARFGEF1 (IntAct/BioGRID) [PMID 31240132]; ARFGEF2 (IntAct/BioGRID) [PMID 31240132]; ARFGEF3 (IntAct/BioGRID) [PMID 31240132]; ARMC6 (IntAct/BioGRID) [PMID 31240132]; ATM (IntAct/BioGRID) [PMID 31240132]; AURKB (BioGRID) [PMID 31586073]; BNIP1 (BIND) [PMID 15893730]; BRD8 (BIND) [PMID 15893730]; BTAF1 (IntAct/BioGRID) [PMID 31240132].
CTDP1 interacts with C1QTNF2 (BIND) [PMID 15893730]; CAMK2A (BIND) [PMID 15893730]; CCNB1 (BIND) [PMID 15893730]; CCNO (BIND) [PMID 15893730]; CDC45 (IntAct/BioGRID) [PMID 31240132]; CDIPT (IntAct/BioGRID) [PMID 31240132]; CDK7 (BIND/BioGRID) [PMID 15893730, 19914168]; CDK8 (IntAct/BioGRID) [PMID 19914168, 26496610]; CDK9 (BioGRID) [PMID 15201869, 16109377, 19914168]; CHD8 (BioGRID) [PMID 19255092]; CHMP4B (BioGRID) [PMID 31586073]; CHMP4C (BioGRID) [PMID 31586073]; CHP1 (IntAct/BioGRID) [PMID 31240132]; CHTF18 (IntAct/BioGRID) [PMID 31240132]; CIT (BioGRID) [PMID 31586073]; COPG1 (IntAct/BioGRID) [PMID 31240132]; COPG2 (IntAct/BioGRID) [PMID 31240132]; COQ8A (IntAct/BioGRID) [PMID 31240132]; CRACD (IntAct/BioGRID) [PMID 31240132]; CSF2 (BIND) [PMID 15893730]; CSNK2A1 (BioGRID/HPRD) [PMID 12591939]; CSNK2A2 (BioGRID/HPRD) [PMID 12591939]; CSNK2B (BioGRID/HPRD) [PMID 12591939]; CT45A5 (BioGRID) [PMID 33961781]; DIAPH1 (IntAct/BioGRID) [PMID 31240132].
CTDP1 interacts with DIAPH2 (IntAct/BioGRID) [PMID 31240132]; DNAJA3 (IntAct/BioGRID) [PMID 31240132]; DSN1 (IntAct/BioGRID) [PMID 26496610]; DUSP1 (BIND) [PMID 15893730]; ECT2 (BioGRID) [PMID 31586073]; EEF1AKMT3 (BioGRID) [PMID 33961781]; EGR1 (BIND) [PMID 15893730]; ELP2 (BioGRID) [PMID 11818576]; ELP3 (BioGRID) [PMID 11818576]; ENAH (IntAct/BioGRID) [PMID 31240132]; EP300 (IntAct/BioGRID) [PMID 31240132]; EPB41L5 (IntAct/BioGRID) [PMID 31240132]; ERAL1 (IntAct/BioGRID) [PMID 31240132]; ERCC8 (BIND) [PMID 15893730]; ERH (BIND/IntAct/BioGRID/HPRD) [PMID 15670829]; ESYT2 (IntAct/BioGRID) [PMID 31240132]; ETS2 (IntAct/BioGRID) [PMID 26496610]; EXOC2 (IntAct/BioGRID) [PMID 31240132]; FANCA (IntAct/BioGRID) [PMID 31240132]; FANCI (IntAct/BioGRID) [PMID 31240132]; FAR1 (IntAct/BioGRID) [PMID 31240132]; FBXL12 (IntAct/BioGRID) [PMID 31240132]; FGF1 (BIND) [PMID 15893730]; FGF12 (BioGRID) [PMID 33961781]; FGFR4 (BIND) [PMID 15893730].
CTDP1 interacts with FHOD1 (IntAct/BioGRID) [PMID 31240132]; FOXD1 (BIND) [PMID 15893730]; FST (BIND) [PMID 15893730]; GALNT10 (BIND) [PMID 15893730]; GBF1 (IntAct/BioGRID) [PMID 31240132]; GLRX (BIND) [PMID 15893730]; GNL1 (BioGRID) [PMID 35831314]; GRK5 (BioGRID) [PMID 22952844]; GTF2B (BioGRID/HPRD) [PMID 9765293, 17643375]; GTF2E1 (HPRD) [PMID 9765293]; GTF2F1 (BIND/IntAct/DIP/BioGRID/HPRD) [PMID 9765293, 11248041, 12591939, 12732728, 18562274, 35831314]; GTF2F2 (DIP/BioGRID) [PMID 17643375, 18562274, 35831314]; GTF2H1 (HPRD) [PMID 9765293]; H4C1 (BioGRID) [PMID 35831314]; H4C11 (BioGRID) [PMID 35831314]; H4C12 (BioGRID) [PMID 35831314]; H4C13 (BioGRID) [PMID 35831314]; H4C14 (BioGRID) [PMID 35831314]; H4C15 (BioGRID) [PMID 35831314]; H4C16 (BioGRID) [PMID 35831314]; H4C2 (BioGRID) [PMID 35831314]; H4C3 (BioGRID) [PMID 35831314]; H4C4 (BioGRID) [PMID 35831314]; H4C5 (BioGRID) [PMID 35831314]; H4C6 (BioGRID) [PMID 35831314].
CTDP1 interacts with H4C8 (BioGRID) [PMID 35831314]; H4C9 (BioGRID) [PMID 35831314]; HAVCR1 (BIND) [PMID 15893730]; HDAC3 (BIND) [PMID 15893730]; HEATR6 (IntAct/BioGRID) [PMID 31240132]; HELZ (IntAct/BioGRID) [PMID 31240132]; HLA-B (IntAct/BioGRID) [PMID 31240132]; HMGB1 (BioGRID) [PMID 12591939]; HMMR (IntAct/BioGRID) [PMID 31240132]; HTT (IntAct/BioGRID) [PMID 31240132]; IL3 (BIND) [PMID 15893730]; IL4 (BIND) [PMID 15893730]; IL5 (BIND) [PMID 15893730]; IL9 (BIND) [PMID 15893730]; INTS1 (IntAct/BioGRID) [PMID 16239144, 31240132]; INTS3 (BioGRID) [PMID 16239144]; INTS6 (BioGRID) [PMID 16239144]; INTS7 (BioGRID) [PMID 16239144]; INTS8 (BioGRID) [PMID 16239144]; IPO11 (BioGRID) [PMID 35831314]; IRF1 (BIND) [PMID 15893730]; ITPR1 (IntAct/BioGRID) [PMID 31240132]; IWS1 (IntAct/BioGRID) [PMID 26496610]; KIF14 (BioGRID) [PMID 31586073]; KIF20A (BioGRID) [PMID 31586073].
CTDP1 interacts with KPNB1 (BioGRID) [PMID 35831314]; LPCAT1 (IntAct/BioGRID) [PMID 31240132]; LTN1 (IntAct/BioGRID) [PMID 26496610, 31240132]; MAD2L1 (IntAct/BioGRID) [PMID 31240132]; MAGED2 (IntAct/BioGRID) [PMID 31240132]; MAP3K1 (BIND) [PMID 15893730]; MCM3AP (IntAct/BioGRID) [PMID 31240132]; MDN1 (IntAct/BioGRID) [PMID 31240132]; MED1 (BioGRID) [PMID 16239144]; MED11 (BioGRID) [PMID 35271311]; MED14 (BioGRID) [PMID 16239144, 35271311]; MED15 (BioGRID) [PMID 16239144]; MED16 (BioGRID) [PMID 16239144]; MED17 (BioGRID) [PMID 16239144]; MED19 (BioGRID) [PMID 35271311]; MED23 (BioGRID) [PMID 16239144]; MED24 (BioGRID) [PMID 16239144]; MED25 (BioGRID) [PMID 16239144]; MED26 (BioGRID) [PMID 16239144]; MED31 (BioGRID) [PMID 35271311]; MED4 (BioGRID) [PMID 16239144]; MED6 (BioGRID) [PMID 16239144]; MED7 (BioGRID) [PMID 16239144]; MED8 (BioGRID) [PMID 16239144]; MED9 (BioGRID) [PMID 35271311].
CTDP1 interacts with MICAL3 (IntAct/BioGRID) [PMID 31240132]; MSH3 (IntAct/BioGRID) [PMID 31240132]; MSX2 (BIND) [PMID 15893730]; MYZAP (BioGRID) [PMID 33961781]; NAP1L1 (BioGRID) [PMID 35831314]; NCAPD3 (IntAct/BioGRID) [PMID 31240132]; NCAPG2 (IntAct/BioGRID) [PMID 31240132]; NCLN (IntAct/BioGRID) [PMID 31240132]; NDRG2 (HPRD) [PMID 15670829]; NF1 (IntAct/BioGRID) [PMID 31240132]; NHSL3 (IntAct/BioGRID) [PMID 31240132]; NPM1 (BIND) [PMID 15893730]; NUBP2 (IntAct/BioGRID) [PMID 31240132]; NUF2 (IntAct/BioGRID) [PMID 26496610]; OPA1 (IntAct/BioGRID) [PMID 31240132]; P4HA1 (IntAct/BioGRID) [PMID 31240132]; P4HA2 (BIND) [PMID 15893730]; PAWR (IntAct/BioGRID) [PMID 31240132]; PCDHGA7 (BIND) [PMID 15893730]; PDLIM4 (BIND) [PMID 15893730]; PHLDB2 (IntAct/BioGRID) [PMID 31240132]; PLEKHA4 (BioGRID) [PMID 31091453]; PNPLA6 (IntAct/BioGRID) [PMID 31240132]; POLR2A (IntAct/DIP/BioGRID/HPRD) [PMID 9159119, 9765293, 12036313, 12591939, 14576432, 14576433 and 3 more]; POLR2B (BIND/IntAct/DIP/BioGRID/HPRD) [PMID 15670829, 18562274, 35271311, 35831314].
CTDP1 interacts with POLR2C (IntAct/DIP/BioGRID) [PMID 18562274, 34079125, 35271311, 35831314]; POLR2D (DIP/BioGRID) [PMID 18562274, 35271311]; POLR2E (DIP/BioGRID) [PMID 18562274, 35271311, 35831314]; POLR2F (IntAct/BioGRID) [PMID 26496610, 35271311]; POLR2G (IntAct/BioGRID) [PMID 26186194, 26496610, 28514442, 33961781, 35271311, 35831314]; POLR2H (DIP/BioGRID) [PMID 18562274, 35271311, 35831314]; POLR2I (BioGRID) [PMID 35271311]; POLR2J (DIP/BioGRID) [PMID 15282305, 17643375, 18562274, 35271311]; POLR2K (BioGRID) [PMID 35271311, 35831314]; POLR2L (BioGRID) [PMID 33961781]; POLR2M (BioGRID) [PMID 33961781]; POU4F3 (BIND) [PMID 15893730]; PPFIA1 (IntAct/BioGRID) [PMID 31240132]; PPP1CA (BioGRID) [PMID 12036313]; PPP1R18 (IntAct/BioGRID) [PMID 31240132]; PPP2CA (BioGRID) [PMID 12036313]; PRC1 (BioGRID) [PMID 31586073]; PRKDC (BioGRID) [PMID 21450944]; PRKN (BioGRID) [PMID 35256949]; PRMT5 (BIND/IntAct/DIP/BioGRID/HPRD) [PMID 15670829, 18562274, 35831314]; PRORP (IntAct/BioGRID) [PMID 31240132]; PRRC2A (IntAct/BioGRID) [PMID 31240132]; PTPN13 (IntAct/BioGRID) [PMID 31240132]; PTPN9 (IntAct/BioGRID) [PMID 31240132]; RAD50 (BIND) [PMID 15893730].
CTDP1 interacts with RADX (IntAct/BioGRID) [PMID 31240132]; RFC3 (IntAct/BioGRID) [PMID 31240132]; RFC4 (IntAct/BioGRID) [PMID 31240132]; RFC5 (IntAct/BioGRID) [PMID 31240132]; RHOBTB3 (BIND) [PMID 15893730]; RICTOR (IntAct/BioGRID) [PMID 31240132]; RNF213 (IntAct/BioGRID) [PMID 31240132]; RNGTT (IntAct/BioGRID) [PMID 31240132]; RPRD1B (IntAct/BioGRID) [PMID 26186194, 28514442, 33961781]; SAMHD1 (IntAct/BioGRID) [PMID 31240132]; SEC22B (IntAct/BioGRID) [PMID 31240132]; SET (BioGRID) [PMID 35831314]; SF3B6 (IntAct/BioGRID) [PMID 31240132]; SFXN4 (IntAct/BioGRID) [PMID 31240132]; SHROOM2 (IntAct/BioGRID) [PMID 31240132]; SIN3A (BioGRID) [PMID 35831314]; SLC22A4 (BIND) [PMID 15893730]; SLC22A5 (BIND) [PMID 15893730]; SLC25A22 (IntAct/BioGRID) [PMID 31240132]; SNRNP70 (HPRD) [PMID 12560496]; SPTLC1 (IntAct/BioGRID) [PMID 31240132]; STK38 (BIND/IntAct/BioGRID/HPRD) [PMID 15670829, 35831314]; SUCLG2 (IntAct/BioGRID) [PMID 31240132]; SYT2 (BioGRID) [PMID 33961781]; TAF1 (HPRD) [PMID 9765293].
CTDP1 interacts with TAF7 (BIND) [PMID 15893730]; TARBP1 (IntAct/BioGRID) [PMID 31240132]; TBCD (IntAct/BioGRID) [PMID 31240132]; TCEA1 (BioGRID/HPRD) [PMID 9765293]; TCF7 (BIND) [PMID 15893730]; TELO2 (IntAct/BioGRID) [PMID 31240132]; TIMM44 (IntAct/BioGRID) [PMID 31240132]; TOP3B (BioGRID) [PMID 35748872]; TRIM67 (BioGRID) [PMID 36215168]; TRIP13 (IntAct/BioGRID) [PMID 31240132]; TRRAP (IntAct/BioGRID) [PMID 31240132]; TSC2 (IntAct/BioGRID) [PMID 31240132]; TTC27 (IntAct/BioGRID) [PMID 31240132]; TUBGCP2 (IntAct/BioGRID) [PMID 31240132]; TUBGCP3 (IntAct/BioGRID) [PMID 31240132]; UACA (IntAct/BioGRID) [PMID 31240132]; UBE4B (IntAct/BioGRID) [PMID 31240132]; UBR5 (IntAct/BioGRID) [PMID 31240132]; UBXN6 (BioGRID) [PMID 33961781]; UPP1 (BioGRID) [PMID 12036313]; USP7 (BioGRID) [PMID 36243803]; VIRMA (BioGRID) [PMID 29507755]; VPS52 (IntAct/BioGRID) [PMID 31240132]; WDR77 (IntAct/DIP/BioGRID/HPRD) [PMID 12560496, 15670829, 18562274, 35831314]; WWP2 (BioGRID) [PMID 31048545].
CTDP1 interacts with XPOT (IntAct/BioGRID) [PMID 31240132]; YME1L1 (IntAct/BioGRID) [PMID 31240132]; ZNF366 (BIND) [PMID 15893730].
CTDP1 is in a complex with ERH (CORUM) [PMID 12560496, 15670829]; GTF2B (CORUM) [PMID 15282305]; GTF2F1 (CORUM) [PMID 12560496, 15282305, 15670829]; GTF2F2 (CORUM) [PMID 15282305]; POLR2A (CORUM) [PMID 15282305]; POLR2B (CORUM) [PMID 12560496, 15282305, 15670829]; POLR2C (CORUM) [PMID 15282305]; POLR2D (CORUM) [PMID 15282305]; POLR2E (CORUM) [PMID 15282305]; POLR2F (CORUM) [PMID 15282305]; POLR2G (CORUM) [PMID 15282305]; POLR2H (CORUM) [PMID 15282305]; POLR2I (CORUM) [PMID 15282305]; POLR2J (CORUM) [PMID 15282305]; POLR2K (CORUM) [PMID 15282305]; POLR2L (CORUM) [PMID 15282305]; PRMT5 (CORUM) [PMID 12560496, 15670829]; RPAP1 (CORUM) [PMID 15282305]; STK38 (CORUM) [PMID 12560496, 15670829]; WDR77 (CORUM) [PMID 12560496, 15670829].